ZNF407 (zinc finger protein 407)
Homo sapiens, ChEA3, GTEx co-expression library

Content: the 300 genes whose expression follows the factor's most closely across GTEx samples

Co-expressed genes (300):
KBTBD4, NRDE2, ZC3H10, TTF1, CRNKL1, BECN1, ALKBH1, WDR70, NFATC3, NR2C2, FBXO38, ZNF174, MCPH1, GYG1, TOX4, RPAP3, TNPO3, CDKAL1, ZNF143, ZNF79, CBLL1, STAG1, TMLHE, UPF2, KPNA6,
SLAIN2, KLHL27, BRF2, ZNF778, MAP3K20, MTFMT, KAT5, CDC5L, KDM3B, PTCD1, GNL3L, SVIL, THOC5, TYW2, CHRAC1, USP39, PHF20, DDX59, PRPF18, AP4E1, SMCR8, FOXJ2, ZNF526, EHBP1L1, SLC7A6OS,
ABRAXAS1, FYCO1, MEMO1, RAF1, KPNA4, ASXL2, TTI2, NKIRAS2, SMG1P5, CEP63, NUBP1, RAB5B, NEDD1, DYM, TIRAP, UBOX5, HIF1AN, NME6, CSDE1, METTL25, MEF2D, ENTPD1-AS1, SMAP1, HBP1, ZNF784,
PRKAR2A, INTS12, COQ7, MAVS, ZNF134, TANGO6, USP9X, METTL22, PSMC1, TADA2B, ZNF71, TLK2, ZNF438, NSMCE2, GTPBP8, ERCC6L2, RNASEH1, PLAA, CDC73, PIAS1, ZCCHC4, MMADHC, ZNF264, PDCL3, NEXN,
KPNA1, THAP11, ABRAXAS2, ZSCAN21, DDX6, UBE3C, CDYL, HAPSTR1, WASHC2C, THAP1, CDK5RAP2, GPN3, SPRTN, SP2, ZNF747, DET1, ZNF383, SYNPO2, CYREN, APOOL, WDCP, FLII, POPDC1, DDX19A, DNTTIP1,
GLYR1, PYROXD1, GMEB1, ZNF592, C6orf47, SNW1, THRAP3, EIF3C, VCL, FASTKD2, FAM185A, POLR2B, WAPL, UBIAD1, TAF3, RAP2C-AS1, CAB39, MYNN, INO80, SYNC, NKAP, RPRD2, LENG1, SNAP29, ZNF322,
RNF169, HCCS, RBM27, USP34, NOP9, ADSL, MAF1, CLIP1, MITF, MBNL1-AS1, USP19, ZNF805, FARS2, ZNF865, VEZF1, FILIP1, SRRD, PRMT5, AIMP2, TMEM186, PCGF6, SGF29, RAMAC, HCFC2, TFIP11,
ESCO1, PPP3CC, AMOTL1, CEBPZ, BUD13, KANSL2, NAF1, TSTD2, EFL1, ABCB7, DEDD, ZC3HC1, MBNL1, SH3GLB1, GPATCH3, ZNF619, THTPA, NHEJ1, ZNG1B, HMGN4, ZCWPW2, RGP1, COX10, USF3, TOR1AIP1,
BRD3, MTREX, FBXO11, MIF4GD, DNASE1L1, KPNA3, ASB2, TMEM11, CHMP6, NEU3, TRIM52-AS1, ATF7IP, THAP6, RNF123, UBE3A, TRIM39, PBRM1, TTN-AS1, GID4, YTHDF3, MAP3K13, ABHD12, HAT1, TIMM23B, CUL4A,
CHERP, NIBAN1, ISY1, VWA8, TTC33, ALKBH8, IGF2R, CASP8AP2, CNOT4, USP10, TRMT61B, JPH2, KAT7, FAF1, DHX8, FOXN3, POPDC1-AS1, TIMM29, LINC02035, FASTKD5, MLH1, VIPAS39, SMG1P3, CHCHD3, SLC2A4,
GEMIN5, UBE2D1, DHX29, YY1AP1, TFDP2, DNAJB6, PSMD7, ZNF155, KLHL21, PRKAG1, KLHL20, OSBPL11, GPANK1, CPSF2, RRP15, POTEF, FBXO30, TMEM185B, UBE2G1, SOS2, FYTTD1, KIF13A, B3GALNT2, ANKRD27, ZNF70,
PARG, ZNF398, TRIM32, PDLIM3, MED20, ZNF16, ZNF35, PANK4, TSR1, CUL2, SGCA, CWC22, UFD1, HDAC4, VRK2, ICE1, WWC1, SSPN, WDR44, SLC18B1, SYNJ2BP, ZNF106, PCBP1, DYRK1A, TAB2
